# Rest (RE1-silencing transcription factor) (part 1 of 4)

Organism: Mus musculus
Source: TFLink, small- and large-scale evidence

Targets (11194):
1110004F10Rik, 1500011B03Rik, 1700001K19Rik, 1700003F12Rik, 1700010I14Rik, 1700064H15Rik, 1700069L16Rik, 1810024B03Rik, 1810049J17Rik, 1810062G17Rik, 2010109A12Rik, 2210016L21Rik, 2210418O10Rik, 2310009B15Rik, 2310022A10Rik, 2310033P09Rik, 2310057M21Rik, 2410002F23Rik, 2510039O18Rik, 2610008E11Rik, 2610021A01Rik, 2610318N02Rik, 2700049A03Rik, 2810021J22Rik, 2810408A11Rik,
3110001I22Rik, 3110070M22Rik, 3300002I08Rik, 4833439L19Rik, 4930503L19Rik, 4930519P11Rik, 4930523C07Rik, 4930524J08Rik, 4930544D05Rik, 4930553M12Rik, 4930555F03Rik, 4930558K02Rik, 4931422A03Rik, 4933406P04Rik, 4933407L21Rik, 4933408J17Rik, 4933424G06Rik, 4933427D06Rik, 4933427D14Rik, 4933430I17Rik, 6430548M08Rik, 6430550D23Rik, 6820408C15Rik, 8030474K03Rik, 9130213A22Rik,
9130230L23Rik, 9430015G10Rik, 9530068E07Rik, A130051J06Rik, A130057D12Rik, A330017A19Rik, A430033K04Rik, A630001G21Rik, A630095N17Rik, A730018C14Rik, A730049H05Rik, A730071L15Rik, A830005F24Rik, A930002H24Rik, A930004D18Rik, A930033H14Rik, AA474408, Aaas, Aacs, Aagab, Aak1, Aamdc, Aamp, Aar2, Aard,
Aars2, Aarsd1, Aasdh, Aasdhppt, Aass, Aatf, Aatk, Abat, Abca15, Abca17, Abca2, Abca3, Abca4, Abca7, Abcb10, Abcb4, Abcb5, Abcb6, Abcb7, Abcb8, Abcb9, Abcc1, Abcc10, Abcc4, Abcc5,
Abcd1, Abcd2, Abcd3, Abcd4, Abce1, Abcf1, Abcf2, Abcf3, Abcg1, Abcg2, Abcg4, Abcg5, Abcg8, Abhd10, Abhd11, Abhd12, Abhd13, Abhd14a, Abhd14b, Abhd15, Abhd16a, Abhd17b, Abhd17c, Abhd18, Abhd2,
Abhd3, Abhd4, Abhd5, Abhd6, Abhd8, Abi1, Abi2, Abi3, Abitram, Abl1, Abl2, Ablim1, Ablim2, Abr, Abracl, Abraxas1, Abraxas2, Abt1, Abtb1, Abtb2, Abtb3, Acaa1a, Acaa1b, Acaa2, Acaca,
Acacb, Acad10, Acad11, Acad12, Acad8, Acad9, Acadm, Acads, Acadsb, Acap2, Acap3, Acat1, Acat2, Acbd3, Acbd4, Acbd5, Acbd6, Acbd7, Accs, Acd, Ace, Acer1, Acer3, Ache, Acin1,
Acly, Acmsd, Aco1, Aco2, Acot13, Acot2, Acot7, Acot8, Acot9, Acox1, Acox3, Acp1, Acp2, Acp5, Acp6, Acrbp, Acsf3, Acsl1, Acsl3, Acsl4, Acsl6, Acss1, Acss2, Acta1, Actb,
Actc1, Actg1, Actl6a, Actl6b, Actn1, Actn2, Actn3, Actn4, Actr10, Actr1a, Actr1b, Actr2, Actr3, Actr3b, Actr6, Actr8, Actrt3, Acvr1, Acvr1b, Acvr1c, Acvr2b, Acvrl1, Acy1, Acyp1, Adam10,
Adam15, Adam17, Adam18, Adam19, Adam30, Adam33, Adamts10, Adamts17, Adamts18, Adamts2, Adamts3, Adamts6, Adamts8, Adamts9, Adamtsl1, Adamtsl2, Adamtsl3, Adamtsl4, Adamtsl5, Adap1, Adap2, Adar, Adarb1, Adat1, Adat2,
Adat3, Adck1, Adck2, Adck5, Adcy3, Adcy7, Adcy9, Adcyap1, Add1, Add3, Adgra3, Adgrb1, Adgrb3, Adgre5, Adgrl1, Adgrl2, Adgrl3, Adgrv1, Adh4, Adh5, Adi1, Adipor1, Adipor2, Adk, Adnp,
Adnp2, Ado, Adora2b, Adpgk, Adprh, Adprm, Adprs, Adrb2, Adrm1, Adsl, Adss2, Aebp2, Aen, Afap1, Afdn, Aff1, Aff4, Afg1l, Afg2a, Afg3l1, Afg3l2, Afmid, Aga, Agap1, Agap2,
Agap3, Agbl2, Agbl3, Agbl5, Agfg1, Agfg2, Aggf1, Agk, Ago1, Ago2, Ago3, Ago4, Agpat1, Agpat3, Agpat4, Agpat5, Agps, Agrn, Agrp, Agtpbp1, Agtrap, Ahctf1, Ahcyl1, Ahcyl2, Ahdc1,
Ahi1, Ahnak2, Ahsa1, Ahsa2, Aida, Aif1, Aif1l, Aifm1, Aim2, Aimp1, Aimp2, Aip, Airim, Ajap1, Ajuba, Ak2, Ak3, Ak5, Ak6, Ak7, Ak8, Ak9, Akain1, Akap1, Akap10,
Akap11, Akap13, Akap5, Akap8, Akap8l, Akap9, Akip1, Akirin1, Akna, Aknad1, Akr1a1, Akr1b1, Akr1b10, Akr1c13, Akr7a5, Akt1, Akt1s1, Akt2, Akt3, Aktip, Alad, Alas1, Albfm1, Alcam, Aldh16a1,
Aldh18a1, Aldh1a3, Aldh1b1, Aldh1l1, Aldh1l2, Aldh2, Aldh3a2, Aldh3b1, Aldh4a1, Aldh6a1, Aldh7a1, Aldh9a1, Aldoa, Aldoc, Alg1, Alg10, Alg11, Alg12, Alg14, Alg2, Alg3, Alg5, Alg6, Alg8, Alg9,
Alk, Alkbh1, Alkbh2, Alkbh3, Alkbh4, Alkbh5, Alkbh6, Alkbh7, Alkbh8, Alms1, Alox5, Alox5ap, Alox8, Alpi, Alpk1, Alpk2, Alpk3, Als2, Alx1, Alyref, Alyref2, Amacr, Ambra1, Amd1, Amdhd1,
Amdhd2, Amer1, Amer3, Amfr, Amigo1, Amigo3, Ammecr1, Ammecr1l, Amn1, Amotl1, Amotl2, Ampd1, Ampd2, Amt, Amz1, Amz2, Anapc1, Anapc10, Anapc11, Anapc13, Anapc15, Anapc16, Anapc2, Anapc4, Anapc5,
Anapc7, Angel1, Angel2, Angptl2, Ank, Ank1, Ank2, Ank3, Ankar, Ankef1, Ankfy1, Ankhd1, Ankib1, Ankle1, Ankle2, Ankmy2, Ankra2, Ankrd10, Ankrd12, Ankrd13a, Ankrd13b, Ankrd13c, Ankrd13d, Ankrd16, Ankrd17,
Ankrd2, Ankrd24, Ankrd26, Ankrd27, Ankrd28, Ankrd33b, Ankrd35, Ankrd37, Ankrd39, Ankrd40, Ankrd42, Ankrd44, Ankrd46, Ankrd50, Ankrd52, Ankrd53, Ankrd54, Ankrd6, Ankrd63, Ankrd68, Ankrd9, Anks3, Anks6, Ankzf1, Anln,
Ano1, Ano10, Ano6, Ano8, Anp32a, Anp32b, Anp32e, Anpep, Antkmt, Antxr2, Anxa11, Anxa2, Anxa4, Anxa5, Anxa6, Aopep, Aox1, Ap1ar, Ap1b1, Ap1g1, Ap1g2, Ap1m1, Ap1s1, Ap1s2, Ap1s3,
Ap2a1, Ap2a2, Ap2b1, Ap2m1, Ap2s1, Ap3b1, Ap3b2, Ap3d1, Ap3m1, Ap3m2, Ap3s1, Ap3s2, Ap4b1, Ap4e1, Ap4m1, Ap4s1, Ap5b1, Ap5m1, Ap5s1, Ap5z1, Apaf1, Apba1, Apba3, Apbb1, Apbb1ip,
Apbb2, Apbb3, Apc, Apeh, Apex1, Aph1a, Aph1b, Api5, Apip, Aplf, Aplp2, Apmap, Apobec1, Apobec2, Apobec3, Apod, Apoe, Apol7e, Apoo, Appbp2, Appl1, Appl2, Aprt, Aptx, Aqp11,
Aqp5, Aqp9, Aqr, Ar, Araf, Arap1, Arap2, Arb2a, Arc, Arcn1, Arel1, Arf1, Arf2, Arf3, Arf4, Arf6, Arfgap1, Arfgap2, Arfgap3, Arfgef1, Arfgef2, Arfip1, Arfip2, Arfrp1, Arg2,
Arglu1, Arhgap1, Arhgap10, Arhgap11a, Arhgap12, Arhgap15, Arhgap17, Arhgap18, Arhgap19, Arhgap20, Arhgap21, Arhgap23, Arhgap24, Arhgap25, Arhgap26, Arhgap27, Arhgap28, Arhgap29, Arhgap30, Arhgap31, Arhgap35, Arhgap39, Arhgap4, Arhgap42, Arhgap44,
Arhgap45, Arhgap6, Arhgdia, Arhgef1, Arhgef10, Arhgef11, Arhgef12, Arhgef17, Arhgef18, Arhgef19, Arhgef2, Arhgef26, Arhgef39, Arhgef4, Arhgef40, Arhgef7, Arid1a, Arid1b, Arid2, Arid3a, Arid3b, Arid3c, Arid4a, Arid4b, Arid5a,
Arid5b, Arih1, Arih2, Ark2n, Arl1, Arl10, Arl13b, Arl14ep, Arl15, Arl16, Arl2, Arl2bp, Arl3, Arl4a, Arl4c, Arl4d, Arl5a, Arl5b, Arl5c, Arl6, Arl6ip1, Arl6ip4, Arl6ip5, Arl6ip6, Arl8b,
Armc1, Armc10, Armc2, Armc3, Armc5, Armc6, Armc7, Armc8, Armc9, Armcx1, Armh1, Armh2, Armh3, Arnt, Arpc1a, Arpc1b, Arpc2, Arpc3, Arpc4, Arpc5, Arpc5l, Arpp19, Arpp21, Arrb1, Arrb2,
Arrdc1, Arrdc3, Arsa, Arsb, Arsj, Arsk, Art5, Arv1, Arvcf, Asah1, Asap1, Asap2, Asap3, Asb1, Asb10, Asb13, Asb15, Asb2, Asb3, Asb5, Asb6, Asb7, Asb8, Ascc1, Ascc2,
Ascc3, Ascl4, Ascl5, Asf1a, Asf1b, Ash1l, Ash2l, Asic1, Asic3, Asic4, Asl, Asns, Asnsd1, Asph, Asphd1, Aspscr1, Asrgl1, Ass1, Aste1, Astl, Asxl1, Asxl2, Atad1, Atad2, Atad2b,
Atad3a, Atad5, Atat1, Atcay, Ate1, Atf1, Atf2, Atf3, Atf4, Atf5, Atf6, Atf6b, Atf7, Atf7ip, Atg10, Atg101, Atg12, Atg13, Atg14, Atg16l1, Atg16l2, Atg2a, Atg2b, Atg3, Atg4a,
Atg4b, Atg4c, Atg4d, Atg5, Atg7, Atg9a, Atg9b, Atic, Atl2, Atl3, Atm, Atmin, Atn1, Atoh1, Atosa, Atosb, Atox1, Atp10a, Atp10d, Atp11a, Atp11b, Atp11c, Atp13a1, Atp13a2, Atp13a3,
Atp1a1, Atp1a3, Atp1b1, Atp1b3, Atp23, Atp2a2, Atp2a3, Atp2b1, Atp2b4, Atp2c1, Atp5f1a, Atp5f1b, Atp5f1c, Atp5f1d, Atp5f1e, Atp5if1, Atp5mc1, Atp5mc2, Atp5mc3, Atp5me, Atp5mf, Atp5mg, Atp5mj, Atp5mk, Atp5pb,
Atp5pd, Atp5pf, Atp5po, Atp6ap2, Atp6v0a1, Atp6v0a2, Atp6v0b, Atp6v0c, Atp6v0d1, Atp6v0e, Atp6v1a, Atp6v1b2, Atp6v1c1, Atp6v1d, Atp6v1e1, Atp6v1f, Atp6v1g1, Atp6v1g2, Atp6v1h, Atp7a, Atp7b, Atp8a1, Atp8a2, Atp8b2, Atp8b4,
Atp9b, Atpaf1, Atpaf2, Atpsckmt, Atr, Atraid, Atrip, Atrn, Atrnl1, Atrx, Atxn10, Atxn2, Atxn2l, Atxn3, Atxn7l1, Atxn7l2, Atxn7l3, Atxn7l3b, AU040320, AU041133, Auh, Aunip, Aup1, Aurka, Aurkaip1,
Aurkb, Auts2, Aven, Avl9, Avpi1, Avpr1b, AW554918, Axin1, Axin2, Axl, AY074887, Azi2, Azin1, B230217C12Rik, B230307C23Rik, B2m, B3galnt1, B3galnt2, B3galt1, B3galt4, B3galt5, B3galt6, B3galt9, B3gat3, B3gnt3,
B3gnt5, B430218F22Rik, B4galnt1, B4galnt3, B4galt2, B4galt3, B4galt4, B4galt6, B4galt7, B4gat1, B9d1, B9d2, Babam1, Babam2, Bacc1, Bace1, Bach1, Bach2, Bad, Bag1, Bag2, Bag3, Bag4, Bag5, Bag6,
Bahcc1, Baiap2, Baiap2l1, Baiap3, Bak1, Bambi, Banf1, Banf2, Banp, Bap1, Bard1, Barhl1, Basp1, Batf, Batf2, Batf3, Bax, Baz1a, Baz1b, Baz2a, Baz2b, BB014433, Bbc3, Bbip1, Bbof1,
Bbs1, Bbs10, Bbs4, Bbs5, Bbs9, Bbx, BC024978, BC025920, BC034090, BC049762, Bcan, Bcap29, Bcap31, Bcar1, Bcar3, Bcas2, Bcas3, Bcat2, Bccip, Bcdin3d, Bckdha, Bckdhb, Bckdk, Bcl10, Bcl11a,
Bcl11b, Bcl2, Bcl2l11, Bcl2l12, Bcl2l13, Bcl2l14, Bcl3, Bcl6, Bcl6b, Bcl7a, Bcl7b, Bcl7c, Bcl9, Bcl9l, Bclaf1, Bclaf3, Bcor, Bcorl1, Bcr, Bcs1l, Bdh1, Bdh2, Bdnf, Bdp1, Becn1,
Bend5, Bend6, Best3, Bet1, Bet1l, Bfar, Bfsp2, Bgn, Bhlhe40, Bicd2, Bicdl1, Bicdl2, Bid, Bin1, Bin2, Birc2, Birc3, Birc5, Birc6, Bivm, Blcap, Blm, Blmh, Blnk, Bloc1s1,
Bloc1s2, Bloc1s3, Bloc1s4, Bloc1s5, Bloc1s6, Bltp1, Bltp3a, Bltp3b, Blvra, Blvrb, Bmal1, Bmf, Bmi1, Bmp1, Bmp2k, Bmp5, Bmp6, Bmp7, Bmp8a, Bmp8b, Bmpr1b, Bmpr2, Bms1, Bmyc, Bnip1,
Bnip2, Bnip3, Bnipl, Bod1, Bod1l, Bok, Bola1, Bola2, Bola3, Boll, Bop1, Bora, Borcs6, Borcs7, Borcs8, Bpgm, Bphl, Bpifb4, Bpnt1, Bpnt2, Bptf, Braf, Brap, Brat1, Brca1,
Brca2, Brcc3, Brd1, Brd10, Brd2, Brd3, Brd4, Brd7, Brd8, Brd9, Brdt, Brf1, Brf2, Bri3, Bri3bp, Brinp1, Brinp3, Brix1, Brk1, Brme1, Brms1, Brms1l, Brox, Brpf1, Brpf3,
Brs3, Brsk2, Brwd1, Brwd3, Bscl2, Bsdc1, Bsg, Bsn, Bsph2, Bst1, Bst2, Bsx, Btaf1, Btbd1, Btbd10, Btbd17, Btbd19, Btbd2, Btbd3, Btbd6, Btbd7, Btbd8, Btbd9, Btf3, Btf3l4,
Btg1, Btg2, Btg3, Btrc, Bub1, Bud13, Bud23, Bud31, Bysl, Bzw1, Bzw2, C1d, C1galt1, C1galt1c1, C1qa, C1qbp, C1ql4, C1qtnf12, C1ra, C1rl, C2, C2cd2l, C2cd3, C2cd4b, C2cd4c,
C2cd5, C3, C730034F03Rik, C8a, C8g, Ca10, Ca12, Ca13, Ca14, Ca2, Ca3, Ca7, Ca8, Ca9, Caap1, Cab39, Cab39l, Cabcoco1, Cabin1, Cables2, Cabp1, Cabyr, Cacfd1, Cachd1, Cacna1a,
Cacna1e, Cacna1g, Cacna1h, Cacna1s, Cacna2d1, Cacna2d2, Cacnb1, Cacnb2, Cacnb3, Cacng2, Cacng3, Cacul1, Cacybp, Cad, Cadm1, Cadm3, Cadm4, Cadps, Cadps2, Cage1, Calb1, Calb2, Calcoco1, Calcoco2, Calcr,
Calcrl, Cald1, Calhm3, Calhm6, Calm1, Calm2, Calm3, Calr, Calr3, Calu, Camk1, Camk1d, Camk2b, Camk2d, Camk2g, Camk2n2, Camkmt, Camkv, Caml, Camsap1, Camsap2, Camta1, Camta2, Cand1, Cant1,
Canx, Cap1, Capn1, Capn10, Capn13, Capn15, Capn2, Capn3, Capn5, Capn7, Capns1, Caprin1, Caprin2, Capza1, Capza2, Capzb, Card11, Card19, Carf, Carhsp1, Carm1, Carmil1, Carmil3, Carnmt1, Cars1,
Cars2, Cartpt, Casc3, Casd1, Caskin2, Casp2, Casp3, Casp7, Casp8, Casp8ap2, Casp9, Cass4, Cast, Castor1, Castor2, Catsper2, Catspere2, Cavin1, Cbarp, Cbfa2t2, Cbfa2t3, Cbfb, Cbl, Cblb, Cblc,
Cbll1, Cbln3, Cbr1, Cbr4, Cbx1, Cbx2, Cbx4, Cbx5, Cbx6, Cbx7, Cbx8, Cby1, Cc2d1a, Cc2d1b, Cc2d2a, Ccar1, Ccar2, Ccbe1, Ccdc107, Ccdc112, Ccdc116, Ccdc117, Ccdc12, Ccdc122, Ccdc124,
Ccdc125, Ccdc126, Ccdc127, Ccdc134, Ccdc136, Ccdc137, Ccdc138, Ccdc14, Ccdc146, Ccdc15, Ccdc150, Ccdc157, Ccdc159, Ccdc163, Ccdc167, Ccdc17, Ccdc171, Ccdc174, Ccdc18, Ccdc181, Ccdc186, Ccdc191, Ccdc22, Ccdc25, Ccdc28a,
Ccdc28b, Ccdc30, Ccdc32, Ccdc34, Ccdc38, Ccdc40, Ccdc43, Ccdc47, Ccdc50, Ccdc51, Ccdc57, Ccdc59, Ccdc6, Ccdc61, Ccdc62, Ccdc63, Ccdc66, Ccdc69, Ccdc71, Ccdc73, Ccdc74a, Ccdc77, Ccdc78, Ccdc82, Ccdc85a,
Ccdc85b, Ccdc85c, Ccdc86, Ccdc87, Ccdc88a, Ccdc88c, Ccdc9, Ccdc92, Ccdc92b, Ccdc93, Ccdc97, Ccdc9b, Cchcr1, Ccin, Ccl12, Ccl2, Ccl22, Ccl25, Ccm2, Ccn1, Ccn4, Ccna2, Ccnb1, Ccnb2, Ccnc,
Ccnd1, Ccnd2, Ccnd3, Ccndbp1, Ccne1, Ccne2, Ccnf, Ccng1, Ccng2, Ccnh, Ccni, Ccnj, Ccnk, Ccnl1, Ccnl2, Ccno, Ccnq, Ccnt1, Ccnt2, Ccny, Ccnyl1, Ccp110, Ccpg1, Ccr10, Ccr4,
Ccr5, Ccr7, Ccr9, Ccs, Ccsap, Ccser1, Ccser2, Cct3, Cct4, Cct5, Cct6b, Cct7, Cct8, Ccz1, Cd101, Cd151, Cd163, Cd164, Cd180, Cd1d1, Cd200r1l, Cd200r4, Cd209e, Cd244a, Cd247,
Cd24a, Cd27, Cd274, Cd28, Cd2ap, Cd2bp2, Cd320, Cd34, Cd37, Cd3d, Cd3e, Cd3g, Cd46, Cd47, Cd48, Cd5, Cd52, Cd53, Cd55, Cd63, Cd68, Cd82, Cd93, Cdadc1, Cdan1,
Cdc123, Cdc14a, Cdc14b, Cdc16, Cdc20, Cdc23, Cdc25a, Cdc25c, Cdc26, Cdc27, Cdc34, Cdc37, Cdc37l1, Cdc40, Cdc42, Cdc42bpa, Cdc42ep1, Cdc42ep2, Cdc42ep3, Cdc42ep4, Cdc42ep5, Cdc42se1, Cdc42se2, Cdc45, Cdc50a,
Cdc5l, Cdc6, Cdc7, Cdc73, Cdca2, Cdca3, Cdca4, Cdca5, Cdca7, Cdca7l, Cdca8, Cdh1, Cdh15, Cdh2, Cdh23, Cdh24, Cdh26, Cdh3, Cdh4, Cdh5, Cdh6, Cdip1, Cdipt, Cdiptos, Cdk1,
Cdk10, Cdk11b, Cdk12, Cdk13, Cdk14, Cdk16, Cdk17, Cdk19, Cdk2, Cdk20, Cdk2ap1, Cdk2ap2, Cdk4, Cdk5, Cdk5r1, Cdk5r2, Cdk5rap1, Cdk5rap2, Cdk5rap3, Cdk6, Cdk7, Cdk8, Cdk9, Cdkal1, Cdkl2,
Cdkl3, Cdkl4, Cdkn2b, Cdkn2c, Cdkn2d, Cdkn3, Cdnf, Cdo1, Cdon, Cdpf1, Cdr2, Cdr2l, Cds2, Cdt1, Cdv3, Cdyl, Cebpa, Cebpd, Cebpg, Cebpz, Cebpzos, Celf1, Celf2, Celf3, Celf5,
Celf6, Celsr1, Celsr3, Cemip, Cenatac, Cenpa, Cenpb, Cenpc1, Cenpe, Cenpf, Cenph, Cenpi, Cenpk, Cenpl, Cenpn, Cenpo, Cenps, Cenpt, Cenpu, Cenpv, Cenpw, Cenpx, Cep104, Cep120, Cep126,
Cep128, Cep131, Cep135, Cep152, Cep162, Cep164, Cep170, Cep19, Cep192, Cep20, Cep250, Cep290, Cep295, Cep350, Cep41, Cep44, Cep55, Cep57, Cep57l1, Cep63, Cep68, Cep70, Cep72, Cep76, Cep78,
Cep83, Cep85, Cep85l, Cep89, Cep95, Cep97, Cept1, Cer1, Cercam, Cerkl, Cers1, Cers2, Cers5, Cers6, Cert1, Ces1a, Ces2g, Ces5a, Cetn2, Cetn3, Cfap100, Cfap119, Cfap157, Cfap184, Cfap20,
Cfap20dc, Cfap210, Cfap263, Cfap298, Cfap300, Cfap36, Cfap410, Cfap44, Cfap45, Cfap46, Cfap52, Cfap54, Cfap57, Cfap58, Cfap61, Cfap69, Cfap77, Cfap91, Cfap97, Cfap97d1, Cfdp1, Cfl1, Cfl2, Cflar, Cgas,
Cggbp1, Cgnl1, Cgref1, Cgrrf1, Chac1, Chac2, Chaf1a, Chaf1b, Champ1, Chchd1, Chchd2, Chchd2l2, Chchd4, Chchd5, Chchd6, Chchd7, Chd1, Chd2, Chd3, Chd4, Chd5, Chd6, Chd7, Chd8, Chd9,
Chek1, Chek2, Cherp, Chfr, Chga, Chgb, Chic1, Chic2, Chid1, Chil5, Chka, Chkb, Chmp1a, Chmp1b2, Chmp2a, Chmp2b, Chmp3, Chmp4b, Chmp5, Chmp6, Chmp7, Chn2, Chordc1, Chp1, Chpf,
Chpf2, Chpt1, Chrac1, Chrm3, Chrna1, Chrna3, Chrnb2, Chrnd, Chst10, Chst11, Chst12, Chst14, Chst15, Chst2, Chst3, Chst5, Chst7, Chst8, Chsy1, Chsy3, Chtf18, Chtf8, Chtop, Chuk, Churc1,
Ciao1, Ciao2a, Ciao3, Ciapin1, Ciart, Cib1, Cibar1, Cibar2, Cic, Cidea, Cilk1, Cimap1b, Cimap1d, Cimap2, Cimap3, Cimip2a, Cinp, Cip2a, Cipc, Cirbp, Cirsr, Cisd1, Cisd2, Cisd3, Cit,
Cited1, Cited2, Cited4, Ciz1, Ckap2, Ckap2l, Ckap5, Ckb, Cklf, Ckmt1, Ckmt2, Cks1b, Cks2, Clasp1, Clasrp, Clba1, Clcc1, Clcn2, Clcn3, Clcn4, Clcn5, Clcn6, Clcn7, Cldn10, Cldn12,
Cldnd1, Clec12a, Clec16a, Clec2d, Clec2i, Clec4g, Clhc1, Clic1, Clic4, Clint1, Clip1, Clip3, Clk1, Clk2, Clk3, Clk4, Clmn, Cln3, Cln5, Cln8, Clns1a, Clock, Clp1, Clpb, Clpp,
Clptm1, Clptm1l, Clpx, Clspn, Clta, Cltb, Cltc, Clu, Cluh, Clvs1, Clybl, Cmas, Cmbl, Cmc1, Cmc2, Cmc4, Cmip, Cmklr1, Cmpk1, Cmss1, Cmtm4, Cmtm6, Cmtm7, Cmtm8, Cmtr1,
Cmtr2, Cmya5, Cnbd2, Cnbp, Cnep1r1, Cnga3, Cnih2, Cnih3, Cnih4, Cnksr3, Cnn3, Cnnm1, Cnnm2, Cnnm3, Cnnm4, Cnot1, Cnot10, Cnot11, Cnot12, Cnot2, Cnot3, Cnot4, Cnot6, Cnot6l, Cnot7,
Cnot8, Cnot9, Cnp, Cnppd1, Cnpy2, Cnpy3, Cnpy4, Cnr2, Cnrip1, Cnst, Cntd1, Cntln, Cntn5, Cntnap1, Cntnap2, Cntnap4, Cntnap5a, Cntnap5b, Cntnap5c, Cntrl, Cntrob, Coa3, Coa4, Coa5, Coa6,
Coa7, Coa8, Coasy, Cobll1, Cog1, Cog2, Cog3, Cog4, Cog5, Cog6, Cog7, Cog8, Coil, Col12a1, Col13a1, Col14a1, Col18a1, Col19a1, Col1a1, Col1a2, Col23a1, Col2a1, Col3a1, Col4a1, Col5a1,
Col5a3, Col6a1, Col6a2, Col7a1, Col8a1, Col9a2, Col9a3, Colec11, Colgalt1, Colgalt2, Commd1, Commd10, Commd1b, Commd2, Commd3, Commd4, Commd5, Commd6, Commd7, Commd8, Commd9, Comt, Comtd1, Cop1, Copa,
Copb1, Copb2, Cope, Copg1, Copg2, Coprs, Cops2, Cops3, Cops4, Cops5, Cops6, Cops7a, Cops7b, Cops8, Cops9, Copz1, Coq10a, Coq10b, Coq2, Coq3, Coq4, Coq5, Coq6, Coq7, Coq8a,
Coq8b, Coq9, Corin, Coro1a, Coro1b, Coro1c, Coro2b, Coro6, Coro7, Cotl1, Cox10, Cox11, Cox14, Cox15, Cox16, Cox17, Cox18, Cox19, Cox20, Cox4i1, Cox5a, Cox5b, Cox5b-ps, Cox6a1, Cox6b1,
Cox6c, Cox7a2, Cox7a2l, Cox7b, Cox7c, Cox8a, Coxfa4, Coxfa4l3, Cpa6, Cpap, Cpd, Cpe, Cpeb1, Cpeb2, Cpeb3, Cped1, Cplane1, Cplane2, Cplx1, Cplx3, Cpm, Cpn2, Cpne1, Cpne3, Cpne4,
Cpne6, Cpne7, Cpne8, Cpne9, Cpox, Cpped1, Cpq, Cpsf1, Cpsf2, Cpsf3, Cpsf4, Cpsf4l, Cpsf6, Cpsf7, Cpt1a, Cpt1c, Cpt2, Cptp, Cpxm2, Cpz, Cr1l, Cr2, Crabp1, Crabp2, Cracdl,
Cracr2a, Cracr2b, Cradd, Cramp1, Crat, Crb2, Crbn, Crcp, Creb1, Creb3, Creb3l2, Creb3l3, Creb3l4, Crebl2, Crebrf, Crebzf, Creg1, Creg2, Creld1, Creld2, Crem, Crh, Crhbp, Crhr1, Crim1,
Crip1, Crip2, Cript, Crk, Crkl, Crlf1, Crlf2, Crlf3, Crls1, Crmp1, Crnkl1, Crnn, Crocc, Crot, Crtc1, Crtc2, Crtc3, Cry1, Cry2, Cryba2, Crybb1, Crybg1, Crybg2, Crybg3, Cryl1,
Cryz, Cryzl1, Cryzl2, Cs, Csdc2, Csde1, Cse1l, Csf1, Csgalnact2, Csk, Csnk1a1, Csnk1d, Csnk1g1, Csnk1g2, Csnk1g3, Csnk2a1, Csnk2a2, Csnk2b, Cspg4, Cspp1, Csrnp2, Csrnp3, Csrp1, Csrp2, Cst3,
Cst7, Cstad, Cstb, Cstdc2, Cstf1, Cstf2, Cstf2t, Cstf3, Ctbp1, Ctbp2, Ctbs, Ctc1, Ctcf, Ctdnep1, Ctdp1, Ctdsp1, Ctdsp2, Ctdspl2, Ctf2, Cth, Ctla2a, Ctla4, Ctnna1, Ctnna2, Ctnna3,
Ctnnal1, Ctnnb1, Ctnnbip1, Ctnnbl1, Ctnnd1, Ctns, Ctps1, Ctps2, Ctr9, Ctsa, Ctsb, Ctsc, Ctsl, Cttn, Cttnbp2nl, Ctu1, Ctu2, Ctxn2, Ctxnd1, Cuedc1, Cuedc2, Cul1, Cul2, Cul3, Cul4a,
Cul5, Cul7, Cul9, Cuta, Cutc, Cux1, Cux2, Cwc15, Cwc22, Cwc25, Cwc27, Cwf19l1, Cwf19l2, Cx3cl1, Cxcl10, Cxcl12, Cxcr1, Cxxc1, Cxxc5, Cyb561, Cyb561a3, Cyb561d1, Cyb561d2, Cyb5a, Cyb5b,
Cyb5d1, Cyb5d2, Cyb5r1, Cyb5r3, Cyb5r4, Cyb5rl, Cyba, Cybc1, Cyc1, Cycs, Cyfip1, Cygb, Cyhr1, Cyld, Cyp1b1, Cyp20a1, Cyp27a1, Cyp2d34, Cyp2s1, Cyp2u1, Cyp39a1, Cyp46a1, Cyp4f13, Cyp4f17, Cyp4f18,
Cyp51, Cyren, Cyrib, Cystm1, Cyth1, Cyth2, Cyth3, Cyth4, Cytip, Czib, D130043K22Rik, D16Ertd472e, D17H6S53E, D2hgdh, D3Ertd751e, D430019H16Rik, D430041D05Rik, D5Ertd579e, D630036H23Rik, D630039A03Rik, D630045J12Rik, D7Ertd443e, D8Ertd738e, Daam1, Daam2,
Dab2ip, Dact3, Dad1, Dag1, Dagla, Daglb, Dalrd3, Dand5, Dap, Dap3, Dapk2, Dapk3, Dapp1, Dars1, Dars2, Daxx, Dazap1, Dazap2, Dbf4, Dbi, Dbil5, Dbn1, Dbndd1, Dbndd2, Dbp,
Dbr1, Dbt, Dcaf1, Dcaf10, Dcaf11, Dcaf12, Dcaf13, Dcaf15, Dcaf17, Dcaf5, Dcaf6, Dcaf7, Dcaf8, Dcakd, Dcbld2, Dcdc2b, Dclk1, Dclk2, Dclre1a, Dclre1b, Dclre1c, Dcp1a, Dcp1b, Dcp2, Dcph1,
Dcps, Dcst1, Dctd, Dctn1, Dctn2, Dctn3, Dctn4, Dctn5, Dctn6, Dctpp1, Dcun1d1, Dcun1d2, Dcun1d3, Dcun1d4, Dcun1d5, Dcxr, Dda1, Ddah1, Ddah2, Ddb1, Ddb2, Ddc, Ddhd1, Ddhd2, Ddi2,
Ddias, Ddit3, Ddit4, Ddit4l, Ddn, Ddost, Ddr2, Ddrgk1, Ddt, Ddx1, Ddx10, Ddx17, Ddx18, Ddx19a, Ddx19b, Ddx20, Ddx21, Ddx23, Ddx24, Ddx25, Ddx27, Ddx31, Ddx39a, Ddx39b, Ddx3x,
Ddx3y, Ddx41, Ddx42, Ddx46, Ddx47, Ddx49, Ddx50, Ddx51, Ddx52, Ddx54, Ddx55, Ddx56, Ddx6, Ddx60, Deaf1, Decr1, Decr2, Dedd, Dedd2, Def6, Def8, Defb29, Degs1, Dek, Dele1,
Dennd10, Dennd11, Dennd1a, Dennd1b, Dennd1c, Dennd2a, Dennd2b, Dennd2c, Dennd4a, Dennd4b, Dennd4c, Dennd6a, Dennd6b, Denr, Depdc1b, Depdc5, Depdc7, Deptor, Dera, Derl2, Derl3, Derpc, Des, Desi1, Desi2,
Det1, Dexi, Dffb, Dgat1, Dgat2, Dgcr2, Dgcr6, Dgcr8, Dgka, Dgkd, Dgkg, Dgkq, Dgkz, Dglucy, Dguok, Dhcr24, Dhcr7, Dhdds, Dhodh, Dhps, Dhrs1, Dhrs11, Dhrs13, Dhrs4, Dhrs7,
Dhrs9, Dhx15, Dhx16, Dhx29, Dhx30, Dhx32, Dhx33, Dhx34, Dhx35, Dhx36, Dhx37, Dhx38, Dhx40, Dhx9, Diablo, Diaph1, Diaph2, Diaph3, Dicer1, Dido1, Dimt1, Dio3, Dip2a, Dip2b, Dip2c,
Dipk1a, Dipk2a, Dis3, Dis3l, Dis3l2, Disc1, Disp1, Disp2, Disp3, Dixdc1, Dkc1, Dkk3, Dlat, Dlc1, Dld, Dlec1, Dlg1, Dlg4, Dlg5, Dlgap1, Dlgap2, Dlgap3, Dlgap4, Dll1, Dlst,
Dlx1, Dlx2, Dlx3, Dlx4, Dlx6, Dmac1, Dmac2, Dmac2l, Dmap1, Dmrta1, Dmrta2, Dmtf1, Dmtn, Dmwd, Dmxl1, Dmxl2, Dna2, Dnaaf1, Dnaaf10, Dnaaf19, Dnaaf5, Dnah17, Dnah2, Dnah6, Dnah7a,
Dnai1, Dnai4, Dnai7, Dnaja1, Dnaja2, Dnaja3, Dnaja4, Dnajb1, Dnajb11, Dnajb12, Dnajb13, Dnajb14, Dnajb2, Dnajb4, Dnajb5, Dnajb6, Dnajb9, Dnajc1, Dnajc10, Dnajc11, Dnajc12, Dnajc13, Dnajc14, Dnajc15, Dnajc16,
Dnajc17, Dnajc19, Dnajc2, Dnajc21, Dnajc22, Dnajc24, Dnajc25, Dnajc27, Dnajc28, Dnajc3, Dnajc30, Dnajc4, Dnajc5, Dnajc6, Dnajc7, Dnajc8, Dnajc9, Dnal1, Dnal4, Dnali1, Dnase1l1, Dnase2a, Dnd1, Dner, Dnhd1,
Dnlz, Dnm1, Dnm1l, Dnm2, Dnm3, Dnmt1, Dnmt3a, Dnmt3b, Dnmt3l, Dnpep, Dnph1, Dnttip1, Dnttip2, Dock10, Dock11, Dock2, Dock4, Dock5, Dock6, Dock7, Dock9, Dohh, Dok2, Dok4, Dolk,
Donson, Dop1a, Dop1b, Dot1l, Dpagt1, Dpcd, Dpf1, Dpf2, Dpf3, Dph1, Dph2, Dph3, Dph5, Dph6, Dph7, Dpm1, Dpm2, Dpm3, Dpp3, Dpp6, Dpp7, Dpp8, Dpp9, Dppa5a, Dpy19l1,
Dpy19l2, Dpy19l3, Dpy19l4, Dpy30, Dpyd, Dpysl2, Dpysl3, Dpysl5, Dr1, Dram2, Drc1, Drc10, Drc11, Drc2, Drc3, Drc8, Drd2, Drg1, Drg2, Drgx, Drosha, Dscc1, Dsel, Dsn1, Dst,
Dstn, Dstyk, Dtd1, Dtd2, Dtl, Dtnb, Dtwd1, Dtwd2, Dtx2, Dtx3, Dtx3l, Dtx4, Dtymk, Duoxa1, Dus1l, Dus2, Dus3l, Dus4l, Dusp1, Dusp10, Dusp11, Dusp12, Dusp15, Dusp16, Dusp18,
Dusp2, Dusp22, Dusp23, Dusp28, Dusp4, Dusp5, Dusp6, Dusp7, Dut, Dux, Dvl1, Dvl2, Dvl3, Dxo, Dym, Dync1h1, Dync1i2, Dync1li1, Dync1li2, Dync2h1, Dync2i1, Dync2li1, Dynll1, Dynll2, Dynlrb1,
Dynlrb2, Dynlt1, Dynlt2b, Dynlt5, Dyrk1a, Dyrk1b, Dyrk2, Dyrk3, Dysf, Dzank1, Dzip3, E030025P04Rik, E030030I06Rik, E130116L18Rik, E130208F15Rik, E2f2, E2f3, E2f4, E2f7, E2f8, E4f1, Eaf1, Eaf2, Eapp, Ears2,
Ebag9, Ebf1, Ebna1bp2, Ebp, Ebpl, Ecd, Ece1, Ece2, Ech1, Echdc1, Echs1, Eci1, Eci2, Ecm1, Ecpas, Ecrg4, Ecsit, Ect2, Edar, Edc3, Edc4, Edem1, Edem2, Edem3, Edf1,
Ednrb, Edrf1, Eea1, Eed, Eef1a1, Eef1akmt1, Eef1akmt2, Eef1akmt3, Eef1akmt4, Eef1b2, Eef1d, Eef1g, Eef2, Eef2k, Eef2kmt, Eefsec, Eeig1, Eeig2, Eepd1, Efcab10, Efcab11, Efcab12, Efcab14, Efcab3, Efcab7,
Efemp2, Efhd2, Efl1, Efna2, Efnb1, Efnb2, Efnb3, Efr3a, Eftud2, Egf, Egflam, Egfr, Egln1, Egln2, Egln3, Egr1, Egr2, Ehbp1, Ehbp1l1, Ehd1, Ehd2, Ehd3, Ehd4, Ehmt1, Ehmt2
